Gene set: PMC12676662-JNC-169-0-s002.pdf-385-SMAD1_SMAD1
Species: Homo sapiens
Database: Harmonizome dataset Rummagene Transcription Factor Associations 2026
Study: PMC12676662
Set type: transcription factor
Association: gene-transcription factor associations from automated text-mining of biomedical literature
Measurement: association by text-mining

Genes (32):
- ABRAXAS2 (abraxas 2, BRISC complex subunit)
- ADAMTS13 (ADAM metallopeptidase with thrombospondin type 1 motif 13)
- AP2B1 (adaptor related protein complex 2 subunit beta 1)
- AP3S2 (adaptor related protein complex 3 subunit sigma 2)
- BCL2L11 (BCL2 like 11)
- CNP (2',3'-cyclic nucleotide 3' phosphodiesterase)
- CTSV (cathepsin V)
- DGKA (diacylglycerol kinase alpha)
- DNAJC6 (DnaJ heat shock protein family (Hsp40) member C6)
- DSG2 (desmoglein 2)
- FARSA (phenylalanyl-tRNA synthetase subunit alpha)
- GCC1 (GRIP and coiled-coil domain containing 1)
- HSPA1A (heat shock protein family A (Hsp70) member 1A)
- IMPACT (impact RWD domain protein)
- INSL4 (insulin like 4)
- IPCEF1 (interaction protein for cytohesin exchange factors 1)
- ITGAM (integrin subunit alpha M)
- KLKB1 (kallikrein B1)
- LAP3 (leucine aminopeptidase 3)
- MTIF3 (mitochondrial translational initiation factor 3)
- MYBPC2 (myosin binding protein C2)
- NFE2 (nuclear factor, erythroid 2)
- PGD (phosphogluconate dehydrogenase)
- POSTN (periostin)
- PPP1R9B (protein phosphatase 1 regulatory subunit 9B)
- PRR4 (proline rich 4)
- RBPMS2 (RNA binding protein, mRNA processing factor 2)
- SERPINH1 (serpin family H member 1)
- SNX15 (sorting nexin 15)
- TARBP2 (TARBP2 subunit of RISC loading complex)
- TNFSF10 (TNF superfamily member 10)
- XIAP (X-linked inhibitor of apoptosis)
